Transcription factor: HOXA4 (homeobox A4)
Species: Homo sapiens
Database: TFLink, small- and large-scale evidence

Targets (3035):
NIPA1, PINX1, LTBP3, SORBS1, TP73, NPDC1, MND1, ATP6AP2, PLCXD1, FHAD1, BRPF1, CA5B, RNF207, PELI1, TPT1, POLR3K, ARHGEF38, ABHD10, RPRD1B, CIB2, NEMP1, ESYT2, CENPS-CORT, CERT1, SCRIB,
ZRANB3, MAEA, CCNE2, ARL6IP1, FER, CDK5RAP3, NECTIN1, SLC61A1, NABP2, CD320, NUP42, MRPS11, CORO7, MTAP, MAF1, TSPYL2, SLC67A2, RFX2, ETFRF1, IRAK2, REXO4, MAP3K5, CDCA3, TRIT1, YWHAB,
SNX11, VCPKMT, RAD1, FLAD1, DRC12, CBX5, EMSY, ANKHD1, TMEM217, ZNF214, SPINK2, ASIC1, PRMT1, PPA2, TAF8, HBS1L, MCOLN3, ETV2, PHGR1, SOCS5, ZNF425, SPRING, AURKA, SUMO1, HELLS,
EOGT, JMY, BDNF, NAGK, NFYC, ZNF426, RSBN1L, PCNT, NEURL1B, BBS9, POLE, MIMS1, DCAF4, CYP2R1, CCDC32, IFT172, VEZF1, MSL1, C19orf44, MAP6D1, AAR2, TPGS2, ASNS, SUDS3, FIS1,
RAN, DEDD, EPHB4, TRNP1, KCTD16, DHODH, ZNF502, PXMP2, FBXW8, SLC12A2, WBP2, NDFIP2, KAT2B, TPI1, B2M, SIRT4, STXBP1, ANKRD40CL, SYK, RIC8A, SLBP, NUTF2, TOE1, SCFD2, SORT1,
GFY, NR1H2, SREBF2, KHDRBS1, ADGRB3, GTPBP3, MFSD1, PRDM1, ATF7IP, SLC2A1, VPS37A, HYCC1, TMUB2, CIP2A, PTGFRN, DPH7, MEPCE, RPL37A, SEPTIN2, ZNF189, NECAB3, AHDC1, BORCS5, ESAM, PER1,
SZT2, KYAT3, POFUT2, KLB, EXTL3, STMN1, KATNB1, APRT, POLR2K, NFIC, PIGO, CD47, SLC35H1, ENHO, FAM217B, TIMM23B, RFC4, MXRA7, SPEN, RCN2, HMCES, DTNB, KAT14, C21orf58, TARS1,
E2F2, NDUFS2, TMEM218, ATP2B1, MON1B, PTPN12, ALOX12B, TSKU, CORO6, PAIP2, SGO1, SH2D3C, SPOUT1, LRR1, TBC1D19, TMEM138, FMNL3, TUBGCP3, XYLB, MRPS15, SRP54, SEC23B, XPC, CHTF8, JMJD4,
TRIM38, SGF29, ECI2, ABT1, BCAS3, RBIS, CYP51A1, METTL5, COPRS, BTD, PATZ1, KRTCAP3, RASSF4, POM121, RMDN1, CEP41, HS3ST3B1, MYO5C, CYTH1, EPRS1, PLPBP, CPD, RYK, SUGP1, JMJD1C,
ERI2, RFX3, ADAMTS19, MISO1, HEMK2, CIC, SQLE, MYCBP, VILL, ZNF423, NEMF, RPRD2, ARFGEF2, FBXL16, SCAMP2, SMAD7, DDX60L, CNOT2, POLR1C, IRF2BP1, DCAF16, GRB2, UGGT1, NPC1, VRK1,
EDF1, NOL12, RBSN, ZFR2, MYO5B, ELK4, RAB11FIP4, HECTD1, METTL25B, SNX33, KIAA0319L, IL17RB, PET100, YAP1, C1orf198, IRGQ, AQP6, ST7, TADA2B, RRP15, SAMD11, NLE1, CENPT, GATAD1, TXNDC12,
FGFR2, RPS6KA5, PUF60, SYN1, RPA2, RAB3IL1, PIAS3, OTUB2, TTC22, HYCC2, ISL2, SKIC2, BRIX1, NCKIPSD, EXOC8, RHEBL1, MXI1, IQUB, KCNV1, ASPHD2, BCL2L13, OPN3, ATG13, ADAMTSL4, SLC25A51,
NPAT, CKS2, DDX19B, EFTUD2, BCL7C, ATXN7L3, USP22, IPO4, UQCC1, RABL3, LSM11, EZH2, TSPAN4, ATP13A3, BRI3, ITGB1, COPA, PPT1, GEMIN7, CDK2AP2, TPK1, ZNF367, NUBPL, PMPCB, CYB561D1,
CHD9, DNAJB1, ENTPD4, C19orf47, SYAP1, PIEZO1, ZNF248, EEPD1, MT2A, NDUFAF8, APH1A, LRPAP1, BET1L, EI24, JPT1, RAB43, ARID1A, MRTO4, ATG101, TM2D3, GUSB, RMI2, PRKDC, BLVRB, MCM3,
MRPL30, MYG1, SPTLC2, STAP2, ACAP3, CAPS2, CMTR2, PROCA1, SLC16A13, STARD3NL, ZBTB35, LMF2, CNOT12, RAD9B, AFMID, CLCC1, CARS2, PKNOX1, PPP1R12C, FAM222A, SLC27A5, FIRRM, PARG, RIOX1, LEF1,
CBR1, GPATCH3, WDR6, LPCAT3, ERLIN1, METTL2A, ATP5MC1, MTO1, ZNF443, C19orf48P, SHARPIN, BDH2, CORO7-PAM16, FAM76B, MPP2, TIA1, R3HCC1, PIBF1, ZNF169, SEC22C, PDAP1, FAM234A, ZBTB3, POP5, CEP126,
SNRNP25, DLG4, CC2D1B, KIF21A, TRABD2B, ZDHHC3, ZBTB5, HACL1, PRKRA, PSAT1, WDR53, FLCN, PIGK, SURF6, SLC25A4, SCAND1, UBE3D, NAA16, MFSD11, SAP30L, PNPLA3, RPL24, POLR2L, PRSS56, STAU2,
TMPRSS4, HMGCR, PGD, RUVBL1, UBAP2, PGAM1, PDCD7, STIL, PPP1R26, DEPDC1B, SAV1, CHAF1A, SNX30, PBX1, PARP3, MED24, LRCH3, ATPAF1, TSHR, XAB2, TNRC6B, BCAT1, MCTS1, RBFOX2, GNAI2,
MPND, KRABD5, USP14, ULK3, CWC15, ANAPC5, SMNDC1, IGSF23, FKBP14, HACL2, SPATA1, PRICKLE1, KIAA2013, EXOSC6, AK6, POLD1, UBE2R2, TSPAN3, UBXN2A, AQR, MARCHF7, EML6, PISD, MAPKAPK5, CLIP2,
ATAD2B, DBNL, ZBTB22, TMEM18, BMS1, GLCCI1, SNRNP70, ARVCF, TUBGCP6, CENPN, SCN5A, ODAD4, RNF220, NHS, ZNF526, PDE4D, EAPP, ZNF689, EPHA10, USP54, UTP4, ARHGAP21, CBLN3, TP53I3, SNX15,
BTG1, TRMT61B, WASF2, SDHAF1, TNNT2, CRB3, PPM1H, FEM1B, CTSH, ERCC6L, CENPQ, USP24, ZNF721, NDST1, MBTPS1, RAB1A, ACOT8, SRSF7, SDHAF3, UNKL, ERBIN, C17orf75, PHF14, ACVR2B, RGS6,
ZFAND4, ZNF174, ADAP1, NSL1, PSMD4, TRMT9B, CDKN2C, UBL4A, NIPAL1, GORAB, NCOA2, RBM27, BECN1, STK11, SKA3, RBBP4, SPAG4, TRPM7, BOD1L1, GRK4, LAMA3, GID8, LRRC47, PLK4, VPS26B,
RAB6A, DNLZ, OTUD1, RAB25, ZFP36L1, DCTN3, NAPRT, VPS13D, UBAP1, RHBDF1, ATP10B, POGLUT3, OXSR1, PTPRE, RAD51AP1, PANK2, FAM234B, FKBP3, ZNF714, PSMD1, SHKBP1, ADCY3, H2AZ1, PLA2G4C, GINS4,
ENAH, ARHGAP26, PELI2, SPA17, DIP2B, CAPZB, LTBP1, TMEM70, ACY1, CASTOR3P, EPB41, CIMIP5, LRRC8A, AMACR, FLT3LG, CHMP7, TXNL4A, BANP, FRMD4B, MLF2, ADAM15, PPM1A, EHD4, WDR70, SYT12,
DNM1, MAP3K14, AGPAT5, GMEB1, CXCL16, YARS1, GMCL1, HERC1, HDIP1, TOP3B, DHX40, PFN4, MIX23, CETN3, NXT1, POLR2G, IL1RAP, FAM216A, PSPH, CDCA5, CCNB1, TDRD7, NKTR, RPS27L, TRAP1,
HNRNPA1, BAZ1B, SP3, CEP44, EGLN2, PLEKHO2, RSRC1, MSL2, HM13, EIF2AK4, DDX49, PTPN18, UGDH, FAM177A1, HMGCL, FAM193A, PDGFRB, DNASE2, UQCC4, NUDT5, UBR7, PCCB, NME7, HDLBP, GLT8D1,
SGO2, CFAP418, MDM2, INTS2, LBX2, PTPN11, ZNF785, GPR68, ILF3, SULT1A1, UNC119B, RPL14, WDCP, ARMC8, DNAJB13, PHF12, MRPL51, DNAH2, RNF216, PDLIM5, TMC7, PDCD2L, BBS2, FOS, TTC23,
PCNP, UBE3C, DHDDS, TOR1A, MAPK10, SOD2, PGAP2, METTL14, RAPGEF6, RNF8, GLIPR1L2, TUBB2B, GALNT10, GIPC1, CREBL2, ABL2, HDAC10, MCM5, ANKRA2, NWD1, YWHAQ, HASPIN, TBC1D22B, PSMD12, CAST,
PAAT, LBR, SERPINE2, MCTP2, EZH1, DPF3, NDUFAF6, PNPT1, NRP2, RPA3, BNIP2, PPP1R3D, PEX13, REPS1, TVP23B, SMARCE1, DUS2, CHST12, TIGD4, TLL2, NLK, SRXN1, ANKRD13A, LUC7L2, ITGAE,
SIN3B, KLHL42, IDH3A, TEDC1, TH, CBLC, U2AF1L4, ZNF346, DUS3L, PITX1, EFHD1, RAB11B, ZNF280D, RPAP3, PRDX3, ASF1B, KIF15, AANAT, TM9SF4, JKAMP, DNAJC21, AMN, PPP3R1, PCBP4, PPP1CC,
SYCP2, GPR180, HNRNPA2B1, USO1, FBXW9, SLCO3A1, NCDN, FAM89A, MLH1, IFITM3, LRRC73, CCT6A, ADISSP, CLCN3, ZNF749, JAGN1, MCAT, THOC6, RRP12, CHD8, MCAM, PWWP3A, SEC31A, DNAAF19, UTP25,
AGAP3, TXLNA, CROT, LRRC71, EXOSC3, WDR74, PFDN5, CEP85, SEC13, CUEDC1, AKAP9, NF2, PAX9, PPP2R5C, ARHGAP42, LIN7B, NIPA2, MRPL57, SHISA5, PGP, PON2, AP3S2, TENT2, ZEB1, TRMT112,
NAV2, TOMM40L, GOLT1B, CDK11B, EXOSC8, SPTBN4, GPR37, UBR4, PEBP4, UQCRC1, DUSP22, CDK2AP1, PGAM5, PTPRA, ZSWIM7, ZNF564, TEPSIN, CACNB3, ATP6V0A1, BCL7B, RALGAPB, CYBA, SLC9D1, ITGB5, DUS1L,
DEAF1, PAQR4, RBL1, CCDC125, CCDC191, SCFD1, EIF1AD, MTMR14, CCDC126, ZNF302, FAM110A, ZNF250, CYB561A3, DIAPH3, MLST8, TTC16, WBP1, ABHD5, DAGLA, COMMD1, DMAC2, ACAD10, BCO1, ADAMTS9, GEMIN2,
FRS2, TSTD2, NAV1, RGMB, ATP11B, SFN, KCNAB2, MCM6, B9D1, NFIX, TANC1, SCLT1, SCARB2, TPR, VPS9D1, PHLPP1, ALG2, NASP, EPS15L1, IFT52, NELFCD, RASAL2, C19orf73, MPLKIP, PIGT,
BTBD3, HACD3, ATF3, SPC24, COX17, ZBTB4, DNAH6, CCDC12, FRAT1, FGD4, MBD1, AKAP8L, EIF3E, LARS2, PNO1, CYP2E1, IFFO2, GLI1, TBC1D4, ZNF780B, N4BP1, AP1B1, BSN, CDK11A, PEX16,
THRAP3, ADPRS, YIPF7, UBA5, SURF1, FOXA3, GOT1, MYDGF, EHMT2, TLE4, SLC1A5, ASB6, LRRC23, ZBTB34, DNAJC19, EOLA2, AREG, GCFC2, SIRT6, CYP2B6, AARSD1, YKT6, PCID2, CENPH, PLEC,
TMEM65, DHCR7, SEPTIN5, FAM204A, ZMAT3, TRABD2A, PRR11, SYT8, CDC6, UGP2, ING5, SVOP, NOP10, NYAP1, SIVA1, CLPSL2, TRAF6, PMF1, ATG10, SNX18, MMACHC, MACC1, IARS1, MAP4K2, TARS2,
SEH1L, BTN2A2, MGST1, TRDMT1, TIMM29, MARCHF5, ATP6V1D, BTRC, BLVRA, REXO5, PSMD3, SEC11A, CNOT6, CNTROB, EPB41L4A, REEP3, ZNF576, TRMT10C, MTFR2, ZDHHC7, SUPT20H, KRCC1, RAB3GAP1, DCXR, RAB12,
IL20RA, GPN3, HTR5A, PRSS16, USP27X, SNU13, NPRL2, NCBP1, MIIP, TMEM45A, POMT1, FBH1, BUD31, TMEM63C, COL4A3, SKAP1, MIF4GD, FXR2, LINS1, AP3D1, TGFB1I1, ACP2, HMG20A, NOLC1, AHCTF1,
VDAC2, ZNF586, DOLPP1, GSTA4, MRPL33, DBT, GUF1, KPNB1, HAUS2, PSME3, CHDH, PIDD1, FBXO45, DYNLT1, FLNA, OGDH, CAV2, KANK1, ASL, SCNN1G, FBRS, RPS20, INO80, SMAP1, SLC35B3,
BNIP3L, AKT1S1, MYBPC1, SMIM7, POLE4, NDUFA2, TUBB, BZW1, GCAT, CDKN1B, HUNK, AURKB, NPAS1, TBX3, RALGDS, GLT8D2, ANKRD11, SPCS1, ANAPC11, CERS5, SAC3D1, DMWD, B3GLCT, NUP98, CRKL,
RAB28, DPY19L1, SPC25, DNAI7, ALG5, WWP1, SH2B1, ACADVL, CFAP20DC, FAM161B, PUS10, KLHL27, PSMD14, LIN54, NR0B2, POR, DTL, ARMH4, SRPK2, COX6C, TBC1D31, ABCC5, PIP4P1, PNPO, ZMYND15,
RPL5, IFT54, ZNF786, TMEM131, FMO4, PHF20, IL34, STEAP2, SETD1A, ESPL1, SLC20A2, PTP4A2, OASL, SLC25A16, VPS29, FAM13A, G3BP2, MTRFR, FBXO4, HOXC6, OSGEPL1, ITPRIPL2, CASP2, LRRC57, TARDBP,
C7orf25, CPAMD8, NUCB1, RABGGTA, CBFA2T2, THUMPD2, KLF11, TMEM182, C1QL4, FAM193B, RBM6, B4GALT7, TMX2, RTEL1-TNFRSF6B, TULP3, CORO2A, TOM1L2, ETFBKMT, IFT56, CCDC61, FCHO1, SLC35A4, RASL11A, CALM1, PSMB9,
ACTN3, SYT7, TMC4, PRR13, SRD5A3, LRRC49, SUMF2, STYK1, U2AF2, TANK, TRIM28, H3C1, RABEP1, GEMIN6, PSTK, OAZ2, PIK3IP1, EEA1, KBTBD4, RECQL, PPIB, MFN1, SEC14L1, NMRAL1, TAOK3,
PIGG, CHD1, ZSWIM8, ABL1, PRKCE, LPCAT1, MNAT1, POLR1H, NEBL, POLR2D, TTLL1, RNFT2, KLHL20, HECTD4, ZNF181, UNG, HUS1, KIFBP, KAT6B, LRRD1, XTBD1, TGFBRAP1, CNGA1, NDUFB8, KLC1,
PSMB2, SHMT1, TK1, WDR55, SF3B5, SRRM3, VTI1B, CRIP2, MFAP3L, MED26, UBE2Z, INTS7, FCSK, NOL6, CCDC88B, SUGCT, GMPPB, UBXN4, NRXN3, HNRNPAB, CD164, BTBD2, ZMYND19, CPEB4, FBXL13,
WSB2, SREK1, PDK3, RNF130, UBE2D3, ZNF593, FAF1, DDX55, CNR1, CDKL3, HNRNPR, SUV39H1, RCL1, WDR5B, C5orf15, BLM, OCIAD1, TAF1B, ABCB10, ISG20L2, RPS3, C10orf143, HLTF, UBE4B, RFWD3,
EEF1D, VAMP3, COMMD4, TUT1, USP31, KCTD2, PRPS2, LDLRAP1, FAM228B, ZNF138, DCAF7, GATAD2A, PCMTD1, GPHRA, ST3GAL2, VPS37D, FKBP11, SSC4D, COPS4, MRPL27, TESMIN, HEPH, CRY2, CNNM3, PRKCA,
PLD3, MFSD2A, EPS8L2, RSPH3, CNOT3, MAPKBP1, CLNS1A, PDS5A, LEKR1, ATM, NSA2, PRRT2, KIAA1328, EGR1, FAN1, PPP6R1, FAM222B, CEBPZ, SHQ1, TOP2B, TRIM59, SRSF11, FCHO2, GTPBP8, AP5S1,
RWDD2A, PIK3C3, POLR2A, PNPLA6, MANSC1, RFX1, STAT6, LRCH4, ARL1, PHF11, IDI1, ZNF81, SHC1, OTULIN, MDP1, NDUFV1, B4GALT2, RPL31, NOP58, CAPZA2, ZNF76, HILPDA, DZIP3, R3HDM2, OSCP1,
MPV17L, ACP1, PGRMC2, C1GALT1C1L, ASPH, KIAA1191, BBC3, RMC1, TOB2, UTP15, HSPA9, GRAMD2B, QTRT2, BLOC1S2, DMXL2, SACK1G, INIP, MAD2L1, NKIRAS1, LONP1, GFM2, DELE1, DUT, SPAG1, SUB1,
CHLSN, ARHGAP18, MLXIP, MICAL3, MTPAP, NR2F1, ADHFE1, GBX1, NCAPD2, CDCA8, ZNF212, ARFIP1, TEF, NCEH1, CNTNAP2, EXOSC7, CRYBG1, PARP6, DNAI4, UBE2F-SCLY, ATP8B3, LRFN4, MGAT1, SLC35B1, LONP2,
DCTN6, CHRAC1, DERPC, SAXO1, TMTC4, MYO15B, TAB1, PRDX5, HLCS, GRIK4, HELB, ZNF224, MBD5, SNRNP200, MARF1, ENTPD2, COL4A4, FAM149A, VOPP1, NCSTN, CTH, SLC7A6, WDR76, PHKB, UBE2F,
TMEM250, SLC16A1, KLHDC1, PRKN, RAD54L, FKBPL, UHRF1, ANKRD18A, LDB1, ADSS1, SEC23A, UBE2W, RAD51, ZNF709, CELF6, POLR2E, SLC9A1, PTPN4, ANXA4, MORC2, MRRF, CHMP2A, MUTYH, TMEM181, WDR38,
COQ6, SMAD3, NDE1, MARCHF9, MRPL16, TBC1D7, MAGI3, LYRM7, RPS6KA1, SCAF8, TMT1B, GIT2, CREM, PLXNB3, SRCAP, XPOT, DNAJC6, MAZ, ICE1, NELFA, AFAP1L1, VPS16, ZCCHC2, C11orf71, SHC4,
SLC35F2, ARRDC2, PFN1, CHCHD6, FOXO6, CFAP184, C18orf32, COQ4, CLMP, SH3GLB1, SNAP23, PDGFA, MTOR, ZNF445, ZSWIM9, CCM2, STX18, SLC44A2, DERL3, C2orf92, PHC1, YIPF3, FSIP1, GOSR1, WDR45B,
FANCI, INTS15, ACTG1, DCAKD, TCFL5, DGCR8, ZNF846, FAM76A, NT5C3A, COX8A, TJAP1, PCM1, ENO3, STIP1, FDXACB1, SNAP47, TAF10, COPS6, PLEKHH2, PRR7, DNMT3A, EBAG9, ZNF45, MCOLN1, FNIP1,
BAIAP3, ORAI2, TAF1C, SUN2, CCT8, TNFAIP8, GMNN, ALG10, AKT3, TMEM232, RB1, TCHP, CENPF, RHBDD1, GNL2, DLGAP4, NOX4, ESS2, TSC1, NOL7, MST1, NBEAL2, PARK7, HDGF, TEX2,
PER2, ZNF555, NFATC2IP, APMAP, HIF1AN, MPV17L2, AMDHD1, PMAIP1, FHOD1, AMN1, TNKS2, ZNFX1, TBCD, CDC25C, HCFC1R1, CSNK1G1, ALKBH6, PLEKHA8, YWHAZ, PRPF40B, USP28, RPS13, PSIP1, SEMA6A, CPAP,
DNAJA3, HARBI1, TYMS, FRRS1, UTP3, ATXN2L, SCYL1, OSBPL2, ALKBH5, TEX38, BCL2L2, SLC39A10, PLCB2, SOX7, DBP, LIG1, MVK, FAM171B, BLZF1, HSBP1, GCHFR, ZFP90, OSBPL1A, DPY30, UPF3A,
CCDC15, WDR35, E2F3, TRAFD1, WWC1, FXYD5, MDC1, H2AC25, KHNYN, ABHD14B, TRAM2, TTBK2, MED30, VPS39, RNF34, ZNHIT3, GEMIN4, ACOX3, PSMD6, SRP68, EIF2D, ZFPL1, TOMM20L, TMEM97, EPDR1,
PCNX3, MRPL4, PCDHB14, INTS4, VPS33A, MED19, BTN2A1, HIKESHI, ELMO3, DUSP19, SPAG7, ZNF57, NEU3, HYAL2, DERA, CBX3, ANKRD17, PCGF1, AMD1, RAB14, SNED1, IGHMBP2, CPNE7, TMEM106C, SLC1A3,
HEG1, PHAX, PPP1R9A, DHDH, ZNF704, WEE1, NCAPD3, MTERF1, USP42, BANF1, MATCAP2, CCDC157, LIN7C, KAT5, TNK2, C9orf78, FANCE, FZR1, MEAF6, ARMC10, MTERF4, DCUN1D4, ZNF77, LOC441493, RPLP2,
FASTKD4, ZFP69B, ABCC3, KCTD7, KHSRP, MLKL, CLIP1, CAMK1, ZC2HC1C, CYB5B, TBC1D32, TIMM22, TRA2B, PRPF8, PLEKHF2, DEDD2, UBE2V2, SEC61B, IWS1, PITPNA, NPHP4, GPR3, GARS1, SP6, NOL4L,
DCBLD1, RPS27, FGD6, NMT1, CRBN, SLC50A1, NFKBIA, RPS6KL1, COG2, ZNF490, SCAF1, COX7B, SLC9A4, MPP1, RPGR, WDR37, MAP1LC3B, DST, TSSC4, PPP2R5A, PDSS2, CLK3, MOB4, ZNF713, FAM32A,
EIF3D, NDUFC2, TOP1MT, SCAI, DKK3, IRF8, BRPF3, DHX37, ORMDL1, PANK3, NOP2, KIAA0319, NTMT1, SNAPC5, FBXO33, UQCR11, CCDC124, NAA60, MVD, METTL18, CUL4A, TRMT6, IGLV1-47, ACP3, ZNF843,
RPS4X, ADAMTSL5, GDF9, LAD1, DNMT1, THAP9, PTRH1, MRPS28, TRUB2, CEP120, CNPY2, EXOC1, MPHOSPH9, ITPKA, NDUFAF7, TRIM36, TICAM1, LTAP1, PKP2, MARCHF3, HCN3, ACTL6A, SNX19, TP53BP1, FYN,
GVQW3, ANP32A, POLR3G, TCP11L1, PLPP1, DRC3, RPS27A, MTLN, ECSIT, THAP5, CMC2, BCLAF1, UTP23, METTL13, FHIT, GINS2, OSR2, TSPAN5, TMEM259, ZNF276, ATAT1, DIAPH1, CTU2, SMARCA4, ATIC,
NLRP14, IER5, PDCL3, RNF123, NUP188, PEX1, GNAL, CNOT9, APOBEC3D, CBFB, P2RX4, TCF25, PABPN1, TUFM, BATF3, MED13, FAM120AOS, ELMOD3, RAB2B, SRGAP3, NBPF11, S100PBP, PPIH, EPB41L4B, PRR4,
CMTM7, CMSS1, NEK4, PIH1D2, C4orf33, KCTD1, METTL9, KIF22, GSTO1, RANBP3, FXN, RAD17, STK4, PPARD, INAFM1, KMT2C, CLDN12, TNPO3, REXO1, ENTREP3, CDIN1, ANLN, MED12L, ULBP3, SPTY2D1,
SSR2, RTN2, RAB11A, FGFR1, DYRK2, SLC25A6, PPIL1, FTO, RAB4B, MRTFA, DVL2, AKT2, LSM5, WIPI1, TTC19, SPHK1, CEP350, RRP9, DCP1B, COXFA4L3, RTF2, OCEL1, ROBO3, SAMM50, MXD3,
MRPL34, ABCC11, CDH24, PSMD8, USP30, ESYT1, HAUS5, UBXN6, NCAPG, SRSF6, PHLPP2, ZFP1, JOSD2, AGFG2, RAG1, NPTXR, KIFC1, DCLRE1C, C6orf132, WHR1, PPIE, RPL18A, HEXD, AHCYL1, TLCD1,
SLC25A37, ELOC, CRYBG2, RBM7, PAX5, SULT2B1, FERRY3, CETN2, LTBP4, SWSAP1, LAMTOR3, OTUD7A, ZDHHC24, COL8A2, GINS1, RHPN2, SLC39A7, TMEM44, FAM47E, TTI2, NBPF1, LRRC46, IK, HDAC2, GSTCD,
CNBD2, MBLAC2, MCM4, GPR176, DIXDC1, ANKRD54, RBBP9, C12orf76, IMPA1, GUCA2A, ZNF292, C8G, CSDE1, LMBR1, KCNQ4, RALGAPA2, CCHCR1, GRAMD1A, GLUD1, PACRG, SP8, CD83, BAG6, PRKACA, ATP8B1,
RPL34, NPM1, PLK3, BORCS7-ASMT, CLUH, TAMM41, EXOC6B, TOX4, WNT5B, PMEPA1, LRRC8E, LRFN2, TTLL4, SLC25A12, UBXN1, STX19, CDA, PKP4, HIPK1, ABHD2, SRRM5, APBB3, VPS72, GGPS1, MFSD6,
ZNF107, NELFE, WIZ, SCAMP4, ROGDI, SMIM10L2B, TATDN2, CLIC4, BMP7, RGS9, ZNF2, RNF139, GALNT11, BCCIP, EIF3B, HNRNPL, HEYL, URGCP, MEST, FYRD1, LAMC2, C19orf53, KIF27, STAT1, KIF18A,
TACC3, CSNK1D, NDRG1, IL17RD, PWWP2A, INPP5B, KNSTRN, MMUT, MYH10, ZNF195, TMEM143, CLK1, MMS22L, APEH, RLF, PPP2R1A, TSN, RCAN1, ANKRD63, FBXO31, GGACT, SESN3, RAB29, TFAP4, TXNDC15,
DMTF1, C16orf46, RASGRP2, DENND1A, TMEM242, ENSA, NCAPG2, TAF13, ZMYM6, CPSF7, ADSL, FUCA2, ERAL1, SIN3A, TRMT1, IRF2, SMIM29, PRICKLE4, SS18, ACSL1, ALYREF, FN3K, CREB3L4, ZC3H6, SAMD13,
EIF3M, CCDC71, CRACD, MDH2, NARS1, CABP1, RIBC1, HTD2, MYL12A, EFR3B, POLB, FGF18, NDUFAF1, YTHDC1, AASDH, HCFC2, MROH8, BRI3BP, SLC19A1, PPP1R12A, ZNF644, USE1, SMIM31, PPAN, ODR4,
TMEM121, MIB2, BTBD6, ANO10, SRI, EIF1, RRP1B, ARID4A, GHDC, SETD9, ARID2, C6orf89, CCSER1, TMEM135, COPE, MAN2A2, CSTF1, AIMP2, ACAT2, CISD3, ORC4, RWDD1, EMC3, SYNRG, PATL2,
THAP10, AP2B1, MTF2, CSTB, STMP1, COIL, RPS29, DNAJB14, METTL21A, SECISBP2L, CREBRF, LRRC37A3, USP19, EPM2AIP1, ACTR1B, EXD2, H6PD, INTS12, GRPEL2, RNF4, CENPS, ASAH2B, SURF2, TADA1, BRSK1,
CKB, WIPI2, ODAD1, NCAPH2, KIAA0040, FAM43A, ATN1, LINGO1, VPS37C, POLA1, DUSP23, ZFYVE1, MIGA2, TTC4, EMC4, ABHD17B, NR1H3, SIPA1L3, CYB561D2, ERCC3, CTNNBIP1, THEM4, SPSB3, RHOBTB3, PWP1,
DNM2, MAP4K4, USP35, EML4, PJVK, UMAD1, TBK1, CDH1, FADS2, RBM18, CCT4, SMC1A, BICD1, CWC22, TSPAN33, GBF1, CGGBP1, KDM4D, AAGAB, FOXN3, CLHC1, STK17A, ZNF552, NDUFC2-KCTD14, SLC52A2,
SAAL1, MARK4, C1orf21, NEK8, AAAS, MOSPD3, RILPL2, LDHA, STARD10, ZNF398, CAMK2D, TOR1B, CPEB3, PRDM4, AGBL2, TMED1, DDX54, BAK1, PARL, NACA, RPL6, TCF19, LONRF1, VPS4B, PGM3,
DNAJB4, CALM3, PHF1, ACYP2, WDR18, TSEN2, MAP2K7, LSM2, CLTC, CDK12, SLC25A45, ATG16L2, SELENOK, GLYCTK, NUP155, LEMD3, ARHGEF39, MTIF2, C1D, MAD1L1, MRPL21, POLD2, HSD17B6, NCKAP5L, PIH1D1,
EIF4A1, TMCC1, JAK2, GTSE1, TRMT2A, ZFYVE19, EFNA4, NREP, KANSL1, TIMM9, CDC42SE1, RTTN, GPR158, FSD1L, SEPTIN9, MCM8, PEX3, METTL15, CTNNBL1, GYG1, MAP3K11, SCOC, DLD, LMTK2, AGK,
ZNF628, TMCO6, DDX41, ZNF16, RRAGA, TRIM4, KDM7A, DERL2, CFAP43, TTC14, STX3, SMURF1, LEMD2, SEL1L3, TMBIM6, SLC33A1, RAD50, ZSWIM3, TBC1D17, TMEM94, PNPLA8, SDHAF2, CCND3, PIPOX, MMAB,
IFI30, SGK3, PRRT4, CNOT10, YEATS4, WDTC1, RAB18, SNRPE, KAZALD1, AARS2, SACK1D, STX16, RANBP1, ALKBH2, C1orf53, ZSWIM1, SLC35D2, NIBAN2, LSM4, ZNRF1, RFC2, TOLLIP, MET, NDUFS3, CANX,
ATG4C, SLC30A5, DNAAF10, DEPDC7, NKAPD1, COX14, ABHD11, TBC1D23, RANBP2, KDM3B, FDPS, FOSL1, LMCD1, SINHCAF, GCC1, COX7C, ALDOA, TMEM170A, DPYSL2, C7orf57, GFM1, ZNF92, NUBP2, SNAPC2, MRPS31,
GPR108, THAP11, ZNF674, ATP6V1B2, BBS4, SLC4A7, FBXO34, YIPF2, RPF2, VEZT, CYBC1, MCRIP1, SREK1IP1, ECHDC1, FAU, TBC1D22A, ABCB8, NUB1, NFKB2, HMGXB4, EME1, MRM3, FLVCR1, COX7A2, POU3F1,
TLDC2, NOP14, SARNP, SFR1, DOCK4, NRSN2, GLOD4, CFAP73, EOLA1, MPI, KYAT1, PRKRIP1, PLBD1, DNAJB9, RASSF1, SYNGR4, HADH, RAPGEFL1, DDX39A, TMEM67, LAMTOR4, ZCCHC7, FBF1, HROB, CCT2,
SLC25A33, CHAC1, STARD9, DNAJC17, EXOC4, TMEM160, PRKAB1, SGPP1, SFSWAP, ZWINT, MYBBP1A, COQ10A, REV1, FAM227B, THOC5, RPL15, FOXA1, DGLUCY, TPP1, MORF4L1, TRAF3IP2, TTC39A, ZFHX3, MRPS23, CDR2,
TSEN54, SETD6, SLC36A4, PMS1, RAB26, TOR1AIP1, DOCK8, ARL6IP4, BORCS7, ARID4B, STX16-NPEPL1, ZNF263, DPCD, DIS3, BET1, CCNJL, FANCD2, IFTAP, BSDC1, FBXO30, SLC35F5, WDR25, TRIP10, SLC25A42, SEPTIN10,
SELENOH, ZBTB14, TBC1D13, POLR3D, PLAU, CTCF, POLK, YBX2, BRF1, PPP1R3E, EMC1, AATF, SLC17A5, CD55, UBE2V1, SLC60A1, ARHGEF7, USP8, TMEM248, UNC93B1, FSTL3, BMAL1, PCLAF, EPOR, TCF12,
FAM187A, PDE4A, SH3BP2, CDC14B, CASZ1, CCAR2, CCNI, LIN37, CEP78, TMEM175, LIG4, HIGD2B, MRPL13, LARS1, CDC50A, DDX18, HECA, ZFYVE21, ING2, LRIF1, PAFAH1B1, COPS7A, PSMD7, NUMB, FAM185A,
CDC42, C16orf95, DDA1, KIAA0586, PLEK2, FBXO24, RBFA, HAUS4, CCDC93, SNX5, UBE4A, ZNF687, ZDHHC17, GPN1, UBE2M, SRSF2, ZNF695, SOS1, NSD2, DMAC2L, XRCC3, DKK1, DEGS2, RHEB, CARD8,
ZZEF1, TPRA1, PNRC2, STMN3, SREBF1, RFC1, CRTC1, CALM2, POU6F1, NAE1, BRCA1, USP20, ANKRD16, TSLIG1, KATNBL1, ACTMAP, SLC25A26, AGPAT3, ADAMTS15, PTPN13, SMTN, TRAF4, SYVN1, WASHC4, LZTS3,
DNAJC28, TLE6, SMARCAD1, SKA2, C19orf38, ZCCHC8, CFAP68, RASSF6, FRAT2, VKORC1, DPM3, TRAF2, SPATA6L, UBIAD1, TSLIG3C, SPAG16, FKBP4, BRAP, HTT, CUL5, HACE1, MRPS24, TNFSF12, MCCC1, SMIM8,
PBX4, C21orf91, AMBRA1, MVP, FBXL6, KIF2C, IFT81, PIAS4, RUMY1, FBXW5, CA13, ZNF277, RGS20, PRPSAP2, CA11, DIABLO, NFX1, ATR, DENND4A, SNRPB2, DMXL1, ZNF282, RORA, TMEM35B, ZNF148,
OGFOD3, UBE2O, LIMK2, DPY19L4, ORC2, STYXL1, PLEKHG7, RNF19B, DBN1, NECAP1, YPEL5, NDUFB1, CCNDBP1, GLDN, ALDOC, ZBED8, HGFAC, MCM2, CEP57, CLYBL, CCDC42, RING1, LEMD1, TOB1, USP37,
CAPRIN1, ZNF410, CFAP298-TCP10L, CDON, CBX4, LTO1, DMAP1, MTCH1, ILF2, PMS2, ARRB1, TAF15, CALR3, DSTYK, ZNF680, SRGAP2, LZTR1, ZCWPW1, KANSL3, ZNF554, ZDHHC21, IMPDH2, EIF2S1, MAP3K9, AP1AR,
FOXJ1, CHD6, ZNF514, TTYH3, ZNF205, CASKIN2, HNRNPC, CCDC163, CTNNA1, GTF2H4, SRCIN1, RTN4IP1, ZNF598, STYX, SMU1, LAP3, CENPBD1P, CWC27, SYCE2, COMMD9, NFKBIZ, GSDMD, PHF3, PHF23, CIMIP6,
HDAC4, ARPC5L, KCTD15, RPP14, BCAT2, ABCA3, THOC3, RPS15A, STUB1, WDR48, PALLD, TDG, THOC1, ARMH3, EVI5L, FAM53C, SECISBP2, HGSNAT, FAM81A, DOLK, ERMP1, LAMP1, GPR63, CCDC194, DCP1A,
KLHL5, PTDSS2, PRELID1, RBMXL1, TANGO2, MEGF9, CCNF, CHM, CALB1, NUTM1, SCP2, RFT1, SNRPA, EFEMP2, MEF2D, C17orf58, ZSCAN20, TATDN3, MKS1, SERF2, TSG101, ARL8B, MAU2, POU2F1, CLIC1,
DACT3, FBXO41, PCBP2, ACYP1, TIMM50, PYCR3, FEN1, ATP5F1A, RXYLT1, ORMDL2, ETNK1, CKS1B, CRELD2, MITD1, C9orf85, FDX1, SATB2, MRPL39, MEF2A, GON7, ST3GAL5, C3orf38, SLC52A3, EXO1, PRAG1,
RTEL1, BEND6, MYO1E, PRCC, WARS1, MSH5, CACNA1G, ISY1, ACAD11, DCTN4, DXO, TMEM258, GJB3, DHX30, CCDC90B, ASB9, NFATC4, MSTO1, MAGOH, MGME1, WDR41, ADD3, REXO2, ALDH6A1, PLEKHM3,
BEST3, KMT2D, MRPS33, ERCC5, BLOC1S4, IQCH, SPRYD4, PITX3, WBP1L, UBE2B, ZNF699, BDKRB1, SPRYD7, SFPQ, CRACR2A, SPATA4, RHOBTB2, RPS6KA3, CDKL1, CGRRF1, KIAA1143, FAM162A, KBTBD2, RPL41, VAMP1,
DNM1L, GATD1, CDC73, ZNF585B, SYMPK, CDC123, ALDH1A3, TNS2, ZNF391, CKAP2L, ATG5, AOPEP, LPCAT4, ACTR8, RAPGEF3, PON3, DTWD1, CLINT1, JUP, SCEL, UBAP2L, PRIM1, TECR, CBX2, TMEM200B,
FITM2, MPDU1, EP300, ASB13, MRPL46, TMEM161B, TTI1, PKMYT1, NXF1, CAMTA2, POF1B, LIN52, CNOT11, PARP12, RNF166, DLGAP5, ZNF273, CPNE8, ZNF584, NET1, BCKDHB, UIMC1, ARMC2, FAM220A, KCNIP2,
CHML, AIRIM, NSFL1C, TSFM, EZR, NSDHL, SNAPIN, OCC1, SCNN1A, UQCC6, ARHGEF3, TRIP4, TRAPPC1, GTF2B, BPGM, LAMTOR5, VPS11, NDUFA10, PDP2, SORL1, ARRDC4, DDX51, MAP2K2, DDHD1, EIF3H,
NR2F2, MRPL49, SERPINB8, SSTR5, GOLPH3, ANKRD9, SPATS2, BBS12, EIF4ENIF1, PRRT1B, PHC2, SMG6, FOXP1, PPP1R11, NOC4L, PRKCI, KLHDC10, SAE1, ECHDC2, DCUN1D2, PTPRZ1, RBM19, TMEM38A, SF3A1, MRPL10,
CDIPT, DCTN1, UBE2I, RBM42, LRWD1, ABCC2, SLC22A4, ZNF3, SAR1B, COX19, HOXB9, CNOT7, MAP1S, RITA1, PPP2CB, PUSL1, OSBP2, ZNF561, TSEN34, DHX34, MRPL28, TAF3, VPS37B, SACM1L, RPL22,
CKAP5, NECAP2, BARHL1, SH3YL1, APC, KCNN1, PTK2B, ZNF589, CISD2, FOSB, SPRTN, ZNF614, RBBP5, MAPK8IP1, CCDC121, GAK, VPS4A, RPN2, PPM1N, FBXW7, HENMT1, PRDX2, DIRAS2, RPRD1A, SDCBP2,
SP1, RHOF, SOD1, PIP4K2B, RPGRIP1L, CIAO2B, FANCC, CES2, THAP12, KHDC4, AGA, MRPS14, PGK1, KCTD21, YIPF5, LAMP3, MBOAT7, RNMT, PHOSPHO1, ST3GAL4, B4GALNT1, HDAC5, FBXO8, RTN4, LRRC14,
SGSM3, DHX35, IGF2BP1, PSENEN, FBXO6, L3HYPDH, MTBP, SMIM10L2A, RAF1, AKAP8, SOX13, TRMO, SLC35B4, HSF2BP, DET1, TAF9, PURB, MGRN1, TMEM191C, CDK5RAP1, CRYM, TRNAU1AP, HOMEZ, CSTPP1, TCTN3,
SEC61G, TRAPPC14, CDKN3, SMCO4, DCAF15, NADK2, GCDH, TLCD2, STOML2, VARS2, CDCA7L, TMOD1, SPG7, BACE1, H2BC26, C2orf42, TOR2A, MALT1, DYRK3, ADAT3, ARAP1, FRS3, PSMG4, CLDN16, NRF1,
TMC1, MRPL24, WASHC2C, EML2, POLR2M, MBD2, LTN1, VAC14, EHBP1, MRPL3, PIN1, TAP1, DPP8, RUSC2, CFAP298, TMEM167B, ASB7, WDR43, ZSCAN32, LZTS2, ABR, PEAK1, TMEM165, HES4, DAZAP2,
PAAF1, MAGOHB, QRSL1, GPR135, METTL16, CPSF2, MED11, PPFIA3, ITPR2, SLC12A9, COA4, RAI14, CDK18, CTDSP2, NDUFB3, SMIM30, ATP6V0C, NOL3, SMAD5, CSK, EEF1G, PAWR, RSPH4A, DYNC2I1, PKD1,
NEMP2, ANKHD1-EIF4EBP3, CCDC38, MYLIP, TMEM82, ANKRD24, LARP1, ISG15, SOWAHC, INTS6, ZNF354B, RAB37, UQCRQ, UROS, MIS12, RRAGD, MTA1, RPS5, EPHA1, NECTIN3, CAMKK2, TERF2, ENO2, IL5, PUS1,
KITLG, TSC22D4, KLF13, ATAD3B, SPRYD3, APTX, CLPB, GFI1B, RBM48, OSBPL8
